abnormal testis cord formation
Mus musculus (genes given as human orthologs), Harmonizome dataset MPO Gene-Phenotype Associations

any structural anomaly in the formation of the attachments derived from the primordial seminiferous cords that differentiate into seminiferous tubules in adolescence; defective testis cord formation is most likely to reflect abnormal function of either Sertoli cells or peritubular myoid (PTM) cells which normally cooperate to deposit a layer of basal lamina that defines the edges of individual testis cords (Mammalian Phenotype Ontology, MP_0006418)

Link: http://www.informatics.jax.org/searches/Phat.cgi?id=MP:0006418
Set type: phenotype
Association: gene-phenotype associations from phenotyping studies of knockout mice
Measurement: association by various assays depending on phenotype

Genes (9):
TCF21 FGF9 DHH SMAD1 SGPL1 GADD45G PLEKHA1 NR0B1 MAP3K4
